regulation of blood vessel endothelial cell migration (GO:0043535)
Danio rerio, FishEnrichr library GO Biological Process GeneRIF

Set type: genes linked to the term through PubMed papers that mention both

Genes (11):
- anxa3a (annexin A3a)
- dll4 (delta like canonical Notch ligand 4)
- etsrp (ETS1-related protein)
- ftr82 (finTRIM family, member 82)
- isl2a (ISL LIM homeobox 2a)
- notch1a (notch receptor 1a)
- nrp1a (neuropilin 1a)
- plxnd1 (plexin D1)
- sema3d (sema domain, immunoglobulin domain (Ig), short basic domain, secreted, (semaphorin) 3D)
- tmem230a (transmembrane protein 230a)
- vegfaa (vascular endothelial growth factor Aa)
